GO term: replication fork protection complex
Species: Xenopus tropicalis
Database: Gene Ontology annotations
Description: A heterotrimeric replication-pausing complex conserved in eukaryotes and associated with the replication fork; the complex stabilizes stalled replication forks and is thought to be involved in coordinating leading- and lagging-strand synthesis and in replication checkpoint signaling. Required for maximal fork speed both in vivo and in vitro.
Identifier: GO:0031298
Synonyms: fork pausing complex; FPC
Parent terms: is a nuclear protein-containing complex; part of nuclear replication fork
Aspect: cellular component
Evidence codes: IBA biological aspect of ancestor

Genes annotated directly (2):
- timeless (timeless circadian regulator): part of, IBA
- tipin (timeless interacting protein): part of, IBA
